# renal vesicle progenitor cell differentiation

Organism: Macaca mulatta
Source: Gene Ontology annotations
Aspect: biological process
Evidence codes: IEA electronic annotation

The process in which relatively unspecialized cells acquire specialized structural and/or functional features that characterize the renal vesicle progenitor cells of the kidney as it progresses from its formation to the mature state. A renal vesicle progenitor cell is a cell that will give rise to terminally differentiated cells of the renal vesicle without self-renewing.

Genes annotated directly (1):
- OSR1 (odd-skipped related transcription factor 1): involved in, IEA

Identifier: GO:0072184
Parent terms: is a cell differentiation involved in kidney development; part of renal vesicle development
